Organism: Mus musculus
Source: UniBind robust binding sites (part 2 of 2)
Method: ChIP-seq peaks with a well-placed motif match, within 1000 bases of a transcription start site; from most of the collection's experiments

Genes with a site, most supported first, continued:
Mir7227, Il22ra1, Id3, Gm13013, Aadacl4, Fbxo6, Mtor, Gm13065, 1700045H11Rik, ENSMUSG00000104891, Galnt11, ENSMUSG00000054116, Dnajb6, ENSMUSG00000053121, Zfp512, ENSMUSG00000106950, Gm43852, Depdc5, Tada2b, Cfap184, Gm42716, Atp10d, Gm42465, ENSMUSG00000105240, Gm42796,
Gm43370, Ankrd17, Gm43040, ENSMUSG00000106263, Zfp644, Gm28039, Taok3, Oas1f, Clip1, Gm43797, Ccdc92, Zfp664, Ran, Mlxipl, Cux1, 4933404O12Rik, ENSMUSG00000084934, Fam220a, Smim10l3, Cyp3a44, Gm42791, Rnps1-ps, Cnot4, Trim24, Gimap4,
Aoc1, Snx10, Gm44434, Serbp1, Gm44111, Rnf181, Tcf7l1, Gm25054, Tex261, Gfpt1, Gkn3, Prokr1, ENSMUSG00000089781, Gm43928, Zfp637, Mug4-ps, Gm18840, Mir200c, Mir141, Gm15884, Gm29008, Ing4, Gm44597, Cmas, Sult6b2,
Ndufa3, Zfp329, Bicra, Zc3h4, Ap2s1, Cyp2b13, Cyp2b9, Cyp2g1, Gm45096, Sack1e, Tm2d3, Gm26646, Prc1, 3110040N11Rik, Gm45845, Gm45016, Gm44861, Gm45223, Tmem126a, Gm44907, Neu3, Apbb1, Mrpl17, Rnf141, Tead1,
ENSMUSG00000053358, Lcmt1, Cln3, ENSMUSG00000082922, Gm57854, Gm42715, Pgghg, Ifitm2, Gm45717, Shcbp1, Vdac3, ENSMUSG00000088176, Snord13, ENSMUSG00000109773, Fgl1, Asah1, Neil3, Gm16330, Rpl18a, Med26, Hmgxb4, Nr3c2, ENSMUSG00000074235, Nfix, Rad23a,
Polr2c, Gm27956, ENSMUSG00000110613, Ldhd, Cmip, ENSMUSG00000065915, Itgb1, Arhgap42, Gm48478, ENSMUSG00000088028, Bace1, Gm7286, Nrg4, Cyp1a1, Ciao2a, Aph1c, Gm17098, Rfx7, 4930509E16Rik, Col12a1, Tbx18, Gm28231, Zic4, Plscr1, Gm28085,
ENSMUSG00000085168, Manf, ENSMUSG00000090207, Gm38366, Arih2, Ccdc51, Tma7, Cripto, Flicr, Ppp1r3f, Rgn, ENSMUSG00000084830, Gm25624, ENSMUSG00000092878, Slc9a6, Gm7155, ENSMUSG00000109459, Mir421, Mir374b, Mir374c, 5530601H04Rik, Snhg6, Prex2, Mir30c-2, Gm27028,
Gm29107, Sdhaf4, ENSMUSG00000102495, Gm20172, Phf3, ENSMUSG00000101223, Fer1l5, Dnah7b, Slc39a10, Gm28055, Gm31812, Osgepl1, Gm24548, Pard3bos3, Epha4, Gm28386, Gm38142, Eif4e2, Gm15376, Hjurp, Cops8, Gm38248, AA986860, Il20, Rassf5,
Gm8596, Cfhr4, ENSMUSG00000095393, Tor1aip1, Tor1aip2, 4930523C07Rik, Rabgap1l, Snord47, Gm50452, Gm25789, Snord80, Snord78, Gm23212, ENSMUSG00000105780, ENSMUSG00000102817, Mettl13, Mettl18, Firrm, Dpt, Gm37864, Rxrg, Fh1, Gm37406, Enah, 5033404E19Rik,
Gm37849, Nek2, Gm38037, Rmnd1, Dcph1, ENSMUSG00000111447, ENSMUSG00000111227, Snora33, Gm23130, ENSMUSG00000080486, Gm54624, Gm47571, Macroh2a2, Mypn, Pttg1ip, Or1i2, Tpgs1, Gm17134, Apc2, Gng7, ENSMUSG00000112613, Arl1, Gm4925, Amdhd1, Gm29684,
ENSMUSG00000089618, Poc1b, ENSMUSG00000112796, Gm48435, Gm11948, Tns3, Sec61g, 2810471M01Rik, Rps27a, Clhc1, Bod1, Timd2, 9530068E07Rik, Gemin5, ENSMUSG00000108457, Sox15, Tnfsf13, ENSMUSG00000106179, Rpa1, Smyd4, Serpinf2, Sdf2, Ksr1, Utp6, Tmem98,
Mrm1, ENSMUSG00000088091, ENSMUSG00000077706, Hoxb4, Mir10a, Eif1, Hspb9, Etv4, Mpp3, Dcaf7, Smarcd2, Gm11693, Fbf1, ENSMUSG00000086902, Septin9, Nptx1, Rptor, ENSMUSG00000085636, Pycr1, Gm23979, Rdh14, Rad51ap2, Gm4803, ENSMUSG00000062352, Gm47701,
Gm47872, Gm29541, ENSMUSG00000065645, Polr1f, Stxbp6, Ap4s1, ENSMUSG00000099407, Mipol1, Pygl, F730035M05Rik, ENSMUSG00000113143, D830013O20Rik, ENSMUSG00000114046, Syt16, Gm47879, Synj2bp, Acyp1, Erg28, Eml5, Gm48771, Ubr7, Gon7, Gm28051, Ppp4r4, Serpina1e,
Gm48286, Nudt14, Gm31711, Sfrp4, Zkscan3, ENSMUSG00000104750, H4c6, H1f1, H3c1, D130043K22Rik, Gmds, ENSMUSG00000113965, Bphl, Gm6129, ENSMUSG00000114732, Gm8352, Tmem170b, Gm26064, ENSMUSG00000095214, ENSMUSG00000113888, Pfn3, Gm47602, Zfp457, ENSMUSG00000044081, Zfp273,
Gm48556, Ndufs6, Mrpl36, Cast, Gm23127, Tmem161b, A230107N01Rik, Tmem167, Xrcc4, Gm9828, Mccc2, Cenph, Mast4, Slc38a9, Gm47426, Gm41073, Gm48594, Samd8, Gm17105, Arhgef3, ENSMUSG00000114482, Gm49308, Ankrd28, Shld2, A930038B10Rik,
Ghitm, Wdhd1, Socs4, Rpgrip1, Gzmn, ENSMUSG00000114303, Mphosph8, Btf3-ps18, Lats2, Gm17109, Gm47694, Gm26916, Ephx2, Zc3h13, 1810049J17Rik, ENSMUSG00000115161, Trio, ENSMUSG00000105494, Gm49282, Taf2, Sack1a, Gm15945, Pycr3, ENSMUSG00000115332, Grina,
Vps28, Dnal4, Srebf2, Ano6, Krt8, Gm36026, Gm15885, Vasn, Gm24579, Emp2, Pkp2, Serpind1, AA914427, Map3k13, 1300002E11Rik, Gm24201, Snora81, Snord2, ENSMUSG00000104599, St6gal1, Gm41434, Mylk, Gm37946, ENSMUSG00000062284, Lipi,
Gm38071, Mirlet7c-1, Mir125b-2, ENSMUSG00000102854, Tmprss15, Gm49570, Gm49592, B230307C23Rik, Snx9, Synj2, ENSMUSG00000116655, Zfp160, Vmn2r116, ENSMUSG00000109027, ENSMUSG00000117154, Pkmyt1, Wdr24, Taf11, Gm49801, Mapk14, Gm50245, Or12d12, 9130008F23Rik, ENSMUSG00000084572, Dreh,
Spdya, Ppm1b, Gm1976, Gm20939, ENSMUSG00000117519, ENSMUSG00000117356, Gm50032, Dsg1c, Slc25a46, ENSMUSG00000092124, Map3k2, ENSMUSG00000096804, Fam13b, Cd14, ENSMUSG00000118375, Alpk2, Lman1, Elac1, Haus1, Gm23940, Grk2, Pcx, Malat1, Pola2, Ganab,
Incenp, ENSMUSG00000118100, Gm50324, Gm49772, Gm50183, ENSMUSG00000096249, Zng1, Gldc, Cyp2c50, Cacul1, Mir669o, Mir466h, Mir466n, Mir466g, Mir297a-3, Mir297a-4, Mir466l, ENSMUSG00000080686, ENSMUSG00000085193, Gm13330, Tbpl2, ENSMUSG00000087612, Prrt1b, Endog, Mir7674,
Or5c1, Nr5a1, Qtman, Pkp4, Gm38377, Atf2, Cwc22, Cerkl, Or4a66, Cstpp1, Gm13874, ENSMUSG00000076233, ENSMUSG00000082845, Nutm1, ENSMUSG00000103562, Gm25514, Pak6, Rpap1, ENSMUSG00000065083, Wdr76, Mfap1a, Cops2, Galk2, ENSMUSG00000080789, Zfp341,
ENSMUSG00000097602, Map1lc3a, Mmp24os1, Tti1, Oser1, Stk4, ENSMUSG00000085274, ENSMUSG00000083661, Sall4, Gm25214, Zfp972, Gm6140, Tpd52, Gm38364, Chmp4c, Ca1, Prkci, Mir7008, ENSMUSG00000103843, ENSMUSG00000104161, ENSMUSG00000103502, ENSMUSG00000089077, Gm27811, Gm25188, Gm45477,
C2cd4d, Rfx5, Gm42743, H3c13, Gm20628, H2bc18, Mab21l3, ENSMUSG00000084653, Dennd2d, ENSMUSG00000087357, Gm23336, 1700061I17Rik, ENSMUSG00000097311, Gm18384, Lamtor3, Gm43689, Trmt10a, Mttp, Gng5, ENSMUSG00000065270, Rpl29-ps1, Bpnt2, ENSMUSG00000089185, Gm11831, Pdp1,
Necab1, Ripk2, Tstd3, Cfap206, Zfp292, Dctn3, Clta, Zbtb5, Tbc1d2, Plppr1, Tmem38b, Inip, Mup1, ENSMUSG00000086253, Slc31a1, Fkbp15, Orm1, Gm11225, Gm11414, ENSMUSG00000082043, Tie1, Ermap, Gm12955, Gm12957, Wdtc1,
Gm13131, Htr1d, Gm22039, Aadacl3, Gm13209, Eno1, ENSMUSG00000085097, Gatad1, Cldn12, Gm16110, Abhd1, Fgfr3, ENSMUSG00000106896, Gm42867, ENSMUSG00000105326, 1600023N17Rik, Anapc4, Gm10440, Gm42725, Pdgfra, Exoc1, ENSMUSG00000106746, Sult1b1, Cxcl9, ENSMUSG00000082527,
Gbp9, Gm43817, Mn1, Sart3, Iscu, Ankrd13a, Git2, Arpc3, Ap4m1, Mcm7, Uncx, Eif2ak1, Gm44424, Pon2, Rpa3, Umad1, Gm45062, Gm4876, Fezf1, ENSMUSG00000104030, Gm14540, Gm22321, ENSMUSG00000087670, ENSMUSG00000086946, Gm34358,
Pde1c, Lsm5, Gm8574, Kdm3a, ENSMUSG00000108496, Vamp5, Gm31747, ENSMUSG00000108194, Paip2b, Nat8f4, Gm18862, ENSMUSG00000097693, 1810044D09Rik, Rybp, Gm43942, Gm38167, Il17rc, Emc3, Fancd2, Raf1, ENSMUSG00000107994, Tmem40, Zfp422, Gm45083, Hebp1,
Erp27, ENSMUSG00000107572, Kras, Gm15706, Tuba3b, Stk38l, Gm22578, Gm49058, Zfp524, Zfp110, Gm26325, Slc27a5, Sult2a3, Fbxo46, Clasrp, Gm53033, D930028M14Rik, Vmn1r184, Vmn1r185, Ffar2, Zfp507, E130304I02Rik, Klk1b12-ps, Med25, 0610005C13Rik,
Sphk2, Rpl18, Nomo1, Gm37613, Dbx1, Herc2, ENSMUSG00000096893, ENSMUSG00000087834, Asb7, Lins1, ENSMUSG00000109028, Vmn2r76, Myo7a, Pgap2, Gm18255, ENSMUSG00000109756, Ppfibp2, Rpl27a, Gga2, Fbxl19, Zfp646, Gm16764, Chid1, Cd81, Insr,
Zfp958, ENSMUSG00000089234, F10, Golga7, Pomk, Gm26978, Dusp4, Cyp4v3, Cenpu, Ints10, ENSMUSG00000110538, Zfp868, Tmem161a, Pgpep1, Mir7240, Pkn1, Tk2, Ces2b, Atp6v0d1, ENSMUSG00000104168, Nfat5, Pkd1l3, Bcar1, Sdr42e1, Crispld2,
Sult5a1, Gm10722, Cwf19l2, Gm47318, Raver1, ENSMUSG00000086016, ENSMUSG00000111497, Gm27166, Slc37a2, Gm48081, Gm47643, Sc5d, D630033O11Rik, ENSMUSG00000111669, ENSMUSG00000099213, Prmt2ip, Rec114, Bbs4, ENSMUSG00000088986, ENSMUSG00000111232, Gm2553, ENSMUSG00000093239, Hacd3, Gm55596, Snx1,
Mir190a, Adam10, Nr1h2-ps, Lysmd2, Gm2109, Ube3d, ENSMUSG00000094179, ENSMUSG00000094263, Snhg5, ENSMUSG00000111666, Xrn1, ENSMUSG00000097777, Aste1, Nek11, Col6a6, Rpsa, 5830454E08Rik, Exosc7, Zdhhc3, Ccr9, Slc6a20a, Gm17200, Ccr1l1, Tspan7, Maob,
Jade3, Gm23628, Mir3110, Mcts1, ENSMUSG00000080896, Snord61, Gm26487, ENSMUSG00000080829, Gm14764, Eif2s3x, Gm14807, Gjb1, ENSMUSG00000083352, Zmat1, Fam199x, Apex2, Pfkfb1, Reps2, Tceanc, Mid1, Gm37144, Gm18299, Tmem70, Gm28344, Mcm3,
Gm20587, Gm28624, Zfp451, Mir6897, ENSMUSG00000103159, Tsga10, Gm23722, Il1r1, Myo1b, ENSMUSG00000089093, Fzd5, Map2, Acadl, Gm28112, ENSMUSG00000094050, Spata3, Ugt1a6a, Gm15371, Gm52972, Ackr3, Ilkap, D2hgdh, Gm18801, Clasp1, Gpr39,
ENSMUSG00000100257, ENSMUSG00000086706, Slc45a3, Gm28040, Golt1a, Kiss1, Syt2, Gm26783, Ube2t, Timm17a, ENSMUSG00000103594, Rnu7-ps3, Gm37101, Nek7, 4930596I21Rik, Cep350, ENSMUSG00000102833, ENSMUSG00000089536, Mir1843b, Pigc, Gm38304, Fmo2, Gm16587, Adcy10, Gm38381,
Gm37756, ENSMUSG00000088813, Grem2, Gm37463, Gm37768, Pycr2, Gm17968, Capn2, Gm19058, ENSMUSG00000095504, A130010J15Rik, ENSMUSG00000104182, Gm37887, ENSMUSG00000081497, Gm7525, Gm47710, Med23, Gm17917, Gm48093, Gm47845, Gm47940, Tspyl1, Tspyl4, Gm26564, Afg1l,
Snx3, Nr2e1, Gm47580, Asf1a, Mcm9, Tysnd1, 1110002J07Rik, Gm26576, Rhobtb1, A930033H14Rik, ENSMUSG00000112789, Dnmt3l, ENSMUSG00000112842, Misp, Mir6910, Med16, ENSMUSG00000095023, BC025920, Zfp873, Ccdc38, Fgd6, Vezt, Gm49628, Mrpl42, Gm20110,
Ptprq, 9230102K24Rik, Tmbim4, Gm9111, Timeless, Slc39a5, ENSMUSG00000084732, Or6c88, Or6c65, Gm18755, Sertad2, Vps54, ENSMUSG00000093168, Cpeb4, Gm12187, Mgat1, Or2y1d, ENSMUSG00000081934, Gm25930, Csf2, Hint1, Gm12249, Zfp867, Snord49b, Snord49a,
2410006H16Rik, Elac2, ENSMUSG00000085088, Taok1, ENSMUSG00000077442, Slc46a1, Gm11198, Nle1, ENSMUSG00000082726, Gm23951, Znhit3, Trim37, Gm11491, Spag9, Rpl19, Gsdma, Hap1, Vps25, Rdm1, ENSMUSG00000065767, Plekhm1, Gm11656, ENSMUSG00000080530, ENSMUSG00000087393, Abca8a,
Cpsf4l, Mir3968, Slc25a19, Grb2, Afmid, Tk1, Cenpx, Lrrc45, Gm25821, Gpr22, Gm47937, Gm24429, ENSMUSG00000089043, ENSMUSG00000093214, Gm15901, 3110039M20Rik, Scfd1, Egln3, Ppp2r3c, Prorp, Brms1l, Dnaaf2, ENSMUSG00000089153, Mthfd1, Gm47525,
ENSMUSG00000073000, Gm48231, Gm48230, Slc10a1, ENSMUSG00000049246, Med6, D030025P21Rik, Snw1, Zc3h14, Efcab11, Tdp1, Serpina1f, ENSMUSG00000093356, ENSMUSG00000097451, ENSMUSG00000094546, Tmem196, Akr1c14, Gm9973, Wdr37, Gm48374, Gm48649, Gm48890, Ryr2, Ero1b, Gm48783,
ENSMUSG00000094754, Gpx5, H2ac13, H3c10, ENSMUSG00000105014, H2bc6, ENSMUSG00000080741, ENSMUSG00000087173, Gm11344, Gm22358, Gm11359, 4930401O12Rik, Gm48629, Gm47348, ENSMUSG00000114491, Mir5124a, Gm26877, Gm47460, Mirlet7d, Cks2, Trpc7, Qng1, Rpl13-ps2, Isca1, ENSMUSG00000089875,
Gm5141, Cdc14b, ENSMUSG00000089092, Cdk20, ENSMUSG00000113696, Prss47, Uqcrb, Ramacl, Zfp458, F630042J09Rik, Tent4a, 1700100L14Rik, ENSMUSG00000074800, Mir682, Gm48302, 9330111N05Rik, Snord138, Cox7c, Gm5086, Pik3r1, Ercc8, Ndufaf2, Mtrex, Dhx29, ENSMUSG00000074650,
Gm47797, ENSMUSG00000098478, Adk, ENSMUSG00000114232, Anxa11, Gm2178, Il17rd, Erc2, ENSMUSG00000090305, Hacl1, Btd, Gm49387, Gm49309, ENSMUSG00000115813, ENSMUSG00000086124, ENSMUSG00000115100, Gm49137, Or11j4, ENSMUSG00000108380, Ttc5, Gm22354, Gm8586, Supt16, ENSMUSG00000097533, Sall2,
Trav10, Bcl2l2, Gm20521, Ngdn, Sdr39u1, Gm48725, Gm9012, ENSMUSG00000101797, Vmn1r-ps136, Trim13, ENSMUSG00000098967, ENSMUSG00000098914, Mir124a-1hg, Gm48931, Kbtbd6, Pcdh17, Gm49225, ENSMUSG00000054391, Gm24345, Pou4f1, Sox21, Abcc4, Lifr, Wdr70, Slc1a3,
Drosha, 6030458C11Rik, ENSMUSG00000115012, Gm48932, Osr2, ENSMUSG00000115040, Rgs22, Gm24833, Rims2, ENSMUSG00000115169, Gm18155, Gm36245, Tmprss6, ENSMUSG00000068226, Card10, Atf4, Gm22067, Xrcc6, ENSMUSG00000098901, ENSMUSG00000116219, Rtl6, Nup50, Gm49466, Gm36480, Gm25668,
ENSMUSG00000065336, Mir1291, ENSMUSG00000116506, Tuba1b, ENSMUSG00000116223, Soat2, Nudt16l1, ENSMUSG00000116274, Snap29, Pi4ka, Dgcr2, Tssk1, Iglv3, ENSMUSG00000097945, ENSMUSG00000077239, Gm49607, Hrg, Gm4521, Gm32679, Bdh1, ENSMUSG00000116957, Tnk2, ENSMUSG00000116916, Gm10092, Gm49647,
Iqcb1, Eaf2, Cfap44, Gm15638, Alcam, Zbtb11, Gm49701, Gm22797, E330011O21Rik, D16Ertd472e, Atp5pf, Gm25896, Gm15965, Donson, Gm10785, Rcan1, Gm15971, Igsf5, Gm49948, Mx1, Gm49797, Airn, Acat2, Gm6705, Vmn2r106,
Zfp948, Gm50071, Ndufb10, Capn15, ENSMUSG00000117786, Gm50218, Ndufv3, Gm50050, Cyp4f13, Hsd17b8, Cyp21a1, Ly6g5b, Prrc2a, Gm17705, Muc21, Ppp1r18, ENSMUSG00000087443, ENSMUSG00000098716, H2-T22, Gm6034, Gm25104, Or12d2, Crisp2, Polh, Xpo5,
Abcc10, ENSMUSG00000117269, Dnph1, Satb1, Twsg1, Gm4707, Gm49922, Eif2ak2, ENSMUSG00000088453, Dhx57, Morn2, Tmem178, Zfp36l2, Lrpprc, ENSMUSG00000117398, Bambi, E430002N23Rik, ENSMUSG00000117627, Gm22495, Epb41l4aos, Gm23639, Ik, Pcdh1, ENSMUSG00000089983, Spry4,
Lars1, Tcerg1, Zfp608, Gm4221, ENSMUSG00000105951, Gm6978, Nedd4l, ENSMUSG00000114210, Gm50153, ENSMUSG00000117891, Rab27b, Mbd2, Mro, Pstpip2, Hsbp1l1, Gm50314, Gm38576, Ccs, Ccdc87, Ctsw, Slc22a27, Fth1, Sdhaf2, Cpsf7, Ms4a6b,
ENSMUSG00000046388, Rfk, Gm50182, C330002G04Rik, Gm20407, Plpp6, Spata6l, Rln1, Uhrf2, Gm50210, Plce1, Cyp2c29, Blnk, Gm6937, ENSMUSG00000117880, Cnnm1, Gm47936, Gm47938, ENSMUSG00000025194, Dnmbp, Gm20395, ENSMUSG00000086121, Gucy2g, Acsl5, Csf2ra,
Meig1, Sephs1, ENSMUSG00000086430, Upf2, Echdc3, C1ql3, Gm38257, Snora17, Mymk, Brd3, Ralgds, ENSMUSG00000098794, Asb6, ENSMUSG00000084908, ENSMUSG00000081841, Zbtb6, Nek6, Gm13484, Stam2, Kcnh7, Dync1i2, ENSMUSG00000084794, Gm13746, ENSMUSG00000088302, Sp3os,
Gm11084, Gm13727, Pde1a, Gm13682, Or5g9, Or5m13, Or8k20, Or8h10, Or4c104, Madd, Gm13771, Prr5l, Bbox1, Or4k37, Fsip1, Ccndbp1, Coxfa4l3, Blvra, ENSMUSG00000077004, Gm14048, Spef1, Gm14282, Gm14281, Pcna, ENSMUSG00000087377,
Gm38455, Gm14070, Macrod2, Flrt3, Dtd1, Nxt1, Slc52a3, ENSMUSG00000084897, Gm20637, Rbm39, Gm23925, Gm826, Lpin3, B4galt5, ENSMUSG00000082687, Zfp64, Tshz2, ENSMUSG00000085158, Mtg2, Gm22944, Hey1, Mrps28, Slc10a5, Gm38303, Gm37813,
Sirpb1c, ENSMUSG00000048106, Gm37523, Gm38080, Gm43666, Gm40040, Gm37692, Supt20, Clrn1, Aadacl2fm3, Sucnr1, Gm37589, Gm22279, Gm42568, Rpl32-ps1, Otol1, Plrg1, Sh3d19, Lrrc71, Dap3, Muc1, Adar, Snapin, Tchh, S100a10,
ENSMUSG00000084058, Gm22301, Gm42672, Otud7b, ENSMUSG00000097539, ENSMUSG00000095513, Gm42869, Gm43065, Gm24223, Kcna2, S1pr1, Gm9889, ENSMUSG00000104703, Mir137, A530020G20Rik, Gm42777, Gm43287, Gm43652, Rpl7a-ps7, Dnajb14, Unc5c, ENSMUSG00000089737, Gm43646, ENSMUSG00000104903, Rabggtb,
Gm43400, ENSMUSG00000094982, Lyn, ENSMUSG00000083186, Asph, ENSMUSG00000092724, Tmem67, Rbm12b2, Gm22817, Manea, ENSMUSG00000082977, ENSMUSG00000083565, Mir3094, Gm24837, Gne, Exosc3, ENSMUSG00000087383, Or13c10-ps1, Fktn, ENSMUSG00000081428, Gm12506, Gm12543, Mup11, Mup13, Mup16,
Mup18, Mup19, Mup-ps16, Hdhd3, Gm11212, Pappa, Megf9, Mpdz, ENSMUSG00000083385, Leprot, Dynlt5, Gm12731, Calr4, ENSMUSG00000085323, Cyp4a31, Med8, Szt2, Akirin1, Gm12936, AU040320, Ncdn, Phc2, Ptp4a2, ENSMUSG00000080597, Snora44,
ENSMUSG00000064949, Snora16a, ENSMUSG00000080615, ENSMUSG00000105911, Eya3, Gm22767, Stpg1, ENSMUSG00000083326, Capzb, Aadacl4fm2, Zfp987, Zfp981, Zfp988, Zfp982, Zfp979, Gm13203, Ctnnbip1, Gm24381, ENSMUSG00000084807, Slc35e2, Gm42435, Steap2, Cd36, ENSMUSG00000105036, Hadha,
Hadhb, Pisd, Gm43693, Rnf4, Gm42966, Gm42613, Gm43396, Gm43199, Cbfa2t2-ps1, ENSMUSG00000105903, Tbc1d1, ENSMUSG00000105251, Rfc1, Ube2k, Nipal1, ENSMUSG00000107061, Srd5a3, Tmprss11a, Gm21049, Prol1, Alb, Albfm1, Gm43144, Gm11111, ENSMUSG00000092354,
Cdc7, ENSMUSG00000099219, Gm27680, Prkab1, Pebp1, ENSMUSG00000084548, Cux2, Gm38102, Gm23458, Gm42651, Stx2, Mettl27, 9030607J07Rik, Gm43123, Zkscan1, Zdhhc4, Cyp3a16, Gm43115, Gsx1, Pan3, Gm43460, Hmgb1, ENSMUSG00000024437, Gm43597, Gngt1,
Ppp1r9a, Gm16043, ENSMUSG00000083794, Gm44472, Tmem168, Foxp2, Met, Kcnd2, C130093G08Rik, Klhdc10, Gm37728, Lncpint, 2210408F21Rik, Prss59, Trbv2, Gm44041, Hnrnpa2b1, Cbx3, Hottip, ENSMUSG00000099173, ENSMUSG00000099229, Gm43967, Chn2, Gm19237, Gm43906,
Fabp1, Gm44771, ENSMUSG00000108780, Snrpg, C87436, Mir6376, Gm44430, ENSMUSG00000097730, Podxl2, Nup210, Gm14573, ENSMUSG00000107458, Tamm41, Zfp239, Gm16567, Ndufa9, Parp11, Gm19065, ENSMUSG00000098212, Magohb, Gm44958, Gm18688, 2810454H06Rik, Mgst1, ENSMUSG00000080921,
5330439B14Rik, Lmntd1, Fgfr1op2, Gm15779, Gm15781, Gm10203, ENSMUSG00000107894, Gm44921, Nat14, Gm5130, ENSMUSG00000098782, Mrip-ps, Vasp, Gm23099, Zfp114, Cyp2f2, Zfp850, Zfp36, Mrps12, Sars2, Zfp382, Gm5113, Cox6b1, Gm22203, Gm7238,
Nosip, Prrg2, Pih1d1, Csrp3, Cyfip1, Mkrn3, Lrrc28, Gm44888, Gm44946, Nr2f2, ENSMUSG00000108345, Rgma, Gm44552, Gm44694, Mfge8, Abhd2, Btbd1, Efl1, Saxo2, Gm44996, AI314278, Ddias, Clns1a, Rsf1os2, Wnt11,
Gm45187, Snord15a, Slco2b1, Rnf169, Plekhb1, Gm45209, Gm45399, Or51i2, Or52n3, Or10ab5, Gm45232, Eif3f, Mical2, Cyp2r1, Spns1, Kif22, Fbrs, Gm16477, Gm18258, Zfp941, Sirt3, Psmd13, Sigirr, Arhgef18, Gm45231,
Gm45074, Efnb2, F7, Adam5, ENSMUSG00000043794, Gm45580, 2310008N11Rik, Eif4ebp1, Smim18, ENSMUSG00000109688, Gm3433, Gm6203, ENSMUSG00000085672, Adam34l, Gm45253, Gm45636, Ddx60, Gm45418, Gm45780, Zfp930, Gatad2a, Slc10a7, Rbmxl1, Gm45434, Gm45823,
Adgre5, Rfx1, C330011M18Rik, ENSMUSG00000109754, ENSMUSG00000055968, ENSMUSG00000062704, Adcy7, Gm45640, Fto, Gm45334, Ces1d, Ogfod1, ENSMUSG00000110524, ENSMUSG00000065819, Gm45663, Cklf, Cmtm2b, Ces2c, ENSMUSG00000089748, Hsf4, Tsnaxip1, Ranbp10, ENSMUSG00000054069, Gm16349, Zfp1,
Kars1, Terf2ip, Gm37497, Afg3l1, 2310022B05Rik, Cep57, Gm48849, Zfp558, Or7g16, Kri1, Rgl3, Prkcsh, Odad3, Gm48673, Gm47536, Or10d1c, Or10g9b, Ubash3b, ENSMUSG00000094437, Ube4a, Cep164, Pcsk7, Rnf214, Pts, Gm47077,
ENSMUSG00000032048, Slc35f2, Gm17226, ENSMUSG00000087239, Glce, Mir5133, ENSMUSG00000094201, Dis3l, ENSMUSG00000095892, Gm7265, Gm28622, Gm28182, Gm34654, ENSMUSG00000111580, Gsta5, Myo6, Gm48820, Gm37560, ENSMUSG00000109896, Plscr2, Gm28267, Ppp2r3a, Gm47416, Pik3r4, ENSMUSG00000098956,
Cspg5, Mir6236, Acaa1b, Cxcr6, ENSMUSG00000083518, 5730405O15Rik, Rp2, Ndufa1, Rnf113a1, Cul4b, Xiap, Stag2, Gm37564, ENSMUSG00000088918, Gm15036, Rtl8a, Rbmx, Atp11c, Cdr1os, Gm53013, ENSMUSG00000090546, Vma21, Ikbkg, Fam3a, F8,
Fundc2, Cmc4, Mtcp1, Brcc3, ENSMUSG00000082346, Awat2, P2ry4, Ftx, ENSMUSG00000099126, Gm14822, Mir384, Atp7a, Drp2, Tceal8, ENSMUSG00000082890, Phf8, Kantr, Cdkl5, Gm1720, Frmpd4, G530011O06Rik, Eif2s3y

Transcription factor: Onecut1 (one cut domain, family member 1)
